GO term: positive regulation of Ras protein signal transduction
Species: Dictyostelium discoideum
Database: Gene Ontology annotations
Description: Any process that activates or increases the frequency, rate or extent of Ras protein signal transduction.
Identifier: GO:0046579
Synonyms: up regulation of Ras protein signal transduction; up-regulation of Ras protein signal transduction; upregulation of Ras protein signal transduction
Parent terms: is a regulation of Ras protein signal transduction; is a positive regulation of small GTPase mediated signal transduction
Regulates: positively regulates Ras protein signal transduction
Aspect: biological process
Evidence codes: IBA biological aspect of ancestor; IDA direct assay; IMP mutant phenotype

Genes annotated directly (8):
- DDB_G0267776 (hypothetical protein): involved in, IBA
- DDB_G0292036 (hypothetical protein): involved in, IMP (occurs in cell leading edge) PMID:23576747
- DG1105 (armadillo-like helical domain-containing protein): involved in, IMP (has input rasC; part of response to cAMP) PMID:20493808; IBA
- gbpC (DEP domain-containing protein): involved in, IDA PMID:18703517
- gefA (Ras guanine nucleotide exchange factor): involved in, IMP PMID:20493808
- gefH (Ras guanine nucleotide exchange factor): involved in, IMP PMID:20493808
- gpbA (G protein b): involved in, IMP (part of response to lipopolysaccharide) PMID:29799847
- grlL (G-protein-coupled receptor family 3 protein 11): acts upstream of or within, IMP (part of response to lipopolysaccharide) PMID:29799847
